Organism: Homo sapiens
Source: Harmonizome dataset Pathway Commons Protein-Protein Interactions
Set type: interacting protein
Association: protein-protein associations from low-throughput or high-throughput protein-protein interaction data
Measurement: association by data aggregation

Genes (25):
CCT3, DNAJA1, S100A7, BAG6, TUBB4A, TUBB6, HSPA5, TUBB3, UBC, CASP14, TK1, SERPINH1, UGGT1, DNAJA2, BCL2L1, DNAJB11, UBB, UGGT2, CSTA, PDIA6, GANAB, UBL4A, HSP90B1, S100A9, TUBB2A

Gene list: METTL23
methyltransferase like 23. The protein encoded by this gene functions as a transcription factor regulator in the transcriptional pathway for human cognition. It is a partner of the alpha subunit of the GA-binding protein transcription factor. Mutations in this gene cause mild autosomal recessive intellectual disability. Alternative splicing results in multiple transcript variants. [provided by RefSeq, Nov 2014] (NCBI Entrez Gene Database, 124512)
Link: http://www.ncbi.nlm.nih.gov/gene/124512
